GO term: oxytocin receptor binding
Species: Canis lupus familiaris
Database: Gene Ontology annotations
Description: Binding to an oxytocin receptor.
Identifier: GO:0031855
Parent terms: is a G protein-coupled receptor binding
Aspect: molecular function
Evidence codes: IBA biological aspect of ancestor; IEA electronic annotation

Genes annotated directly (1):
- OXT (oxytocin/neurophysin I prepropeptide): enables, IBA; IEA
